type I interferon binding
Sus scrofa, Gene Ontology annotations

Binding to a type I interferon. Type I interferons include the interferon-alpha, beta, delta, epsilon, zeta, kappa, tau, and omega gene families.

Identifier: GO:0019962
Synonyms: type I IFN binding
Parent terms: is a interferon binding
Aspect: molecular function
Evidence codes: IEA electronic annotation; ISS sequence or structural similarity

Genes annotated directly (1):
- IFNAR1 (interferon alpha and beta receptor subunit 1): enables, IEA; ISS
